anaplastic astrocytoma cell
Homo sapiens, Harmonizome dataset TISSUES Text-mining Tissue Protein Expression Evidence Scores

Moderately malignant astrocytomas, including most anaplastic astrocytomas and sometimes including the less malignant of the glioblastoma multiforme group. (BRENDA Tissue and Enzyme Source Ontology, BTO_0002374)

Set type: tissue
Association: protein-tissue associations from automated text-mining of biomedical literature
Measurement: association by text-mining

Genes (17):
TFPI2, ETV4, SRSF1, KLKB1, OXTR, CTSG, TFPI, MALL, PDPN, PXN, FN1, LOX, TOP1, PLAU, PRF1, TGFB1, FASLG
